Cytochrome P450 family 26 (CYP26)
Homo sapiens, HGNC gene groups

Identifier: HGNC group 1013
Parent terms: subgroup of Cytochrome P450s (CYP)

Members (3):
- CYP26A1 (cytochrome P450 family 26 subfamily A member 1)
- CYP26B1 (cytochrome P450 family 26 subfamily B member 1)
- CYP26C1 (cytochrome P450 family 26 subfamily C member 1)
